Organism: Mus musculus
Source: MSigDB 2026.2.Mm, GO biological process

Members (10):
- Adam10 (a disintegrin and metallopeptidase domain 10)
- Adam9 (ADAM metallopeptidase domain 9)
- Dysf (dysferlin)
- Fn1 (fibronectin 1)
- Foxp1 (forkhead box P1)
- Hyal2 (hyaluronoglucosaminidase 2)
- Lilrb4a (leukocyte immunoglobulin-like receptor, subfamily B, member 4A)
- Nfkbiz (nuclear factor of kappa light polypeptide gene enhancer in B cells inhibitor, zeta)
- Npy (neuropeptide Y)
- Siglech (sialic acid binding Ig-like lectin H)

Gene list: GOBP_MONOCYTE_ACTIVATION
monocyte activation
Exact source: GO:0042117
